Organism: Sus scrofa
Source: Gene Ontology annotations
Aspect: molecular function
Evidence codes: IEA electronic annotation

Genes annotated directly (2):
- ACVR2A (activin A receptor type 2A): enables, IEA
- ACVR1B (activin A receptor type 1B): enables, IEA

GO term: inhibin binding
Binding to an inhibin monomer, any of the polypeptides that combine to form activin and inhibin dimers.
Identifier: GO:0034711
Synonyms: inhibin monomer binding
Parent terms: is a protein binding
